GO term: positive regulation of T cell mediated immune response to tumor cell
Species: Homo sapiens
Database: Gene Ontology annotations
Description: Any process that activates or increases the frequency, rate, or extent of a T cell mediated immune response to tumor cell.
Identifier: GO:0002842
Synonyms: positive regulation of T cell mediated immune response to tumour cell; positive regulation of T lymphocyte mediated immune response to tumor cell; positive regulation of T-cell mediated immune response to tumor cell; positive regulation of T-lymphocyte mediated immune response to tumor cell; up regulation of T cell mediated immune response to tumor cell; up-regulation of T cell mediated immune response to tumor cell
Parent terms: is a positive regulation of T cell mediated immunity; is a positive regulation of immune response to tumor cell; is a regulation of T cell mediated immune response to tumor cell
Regulates: positively regulates T cell mediated immune response to tumor cell
Child terms with annotated genes: positive regulation of T cell mediated cytotoxicity directed against tumor cell target (2)
Aspect: biological process
Evidence codes: IBA biological aspect of ancestor; IDA direct assay

Genes annotated directly (7):
- HLA-DRB3 (major histocompatibility complex, class II, DR beta 3): involved in, IDA PMID:30282837
- FBXO38 (F-box protein 38): involved in, IDA PMID:30487606; IBA
- HSPD1 (heat shock protein family D (Hsp60) member 1): involved in, IDA PMID:10663613
- HLA-DRB1 (major histocompatibility complex, class II, DR beta 1): involved in, IDA PMID:30282837
- KLHL22 (kelch like family member 22): involved in, IDA (part of positive regulation of T cell activation) PMID:33109719
- PRKAA1 (protein kinase AMP-activated catalytic subunit alpha 1): involved in, IDA (part of positive regulation of T cell activation) PMID:38377992
- YWHAG (tyrosine 3-monooxygenase/tryptophan 5-monooxygenase activation protein gamma): involved in, IDA (part of positive regulation of T cell activation) PMID:38377992

Further genes annotated to more specific terms (2):
MR1 SLC22A13
